Cerebral palsy athetoid
Homo sapiens, Enrichr library Rare Diseases GeneRIF Gene Lists

Set type: genes associated with a disease
Resource: https://www.ncbi.nlm.nih.gov/gene/about-generif

Genes (86):
- IL6 (interleukin 6)
- SLC22A3 (solute carrier family 22 member 3)
- PITX3 (paired like homeodomain 3)
- SPG7 (SPG7 matrix AAA peptidase subunit, paraplegin)
- PAK3 (p21 (RAC1) activated kinase 3)
- L1CAM (L1 cell adhesion molecule)
- MOBP (myelin associated oligodendrocyte basic protein)
- F2 (coagulation factor II, thrombin)
- FBXO7 (F-box protein 7)
- AXIN2 (axin 2)
- OLIG2 (oligodendrocyte transcription factor 2)
- SOX10 (SRY-box transcription factor 10)
- PAX3 (paired box 3)
- YAP1 (Yes1 associated transcriptional regulator)
- LRG1 (leucine rich alpha-2-glycoprotein 1)
- NFIA (nuclear factor I A)
- DOCK8 (dedicator of cytokinesis 8)
- DCTN1 (dynactin subunit 1)
- HLA-DQA1 (major histocompatibility complex, class II, DQ alpha 1)
- GRIN3A (glutamate ionotropic receptor NMDA type subunit 3A)
- CCL18 (C-C motif chemokine ligand 18)
- TFAP4 (transcription factor AP-4)
- ADD3 (adducin 3)
- AP4M1 (adaptor related protein complex 4 subunit mu 1)
- COL4A1 (collagen type IV alpha 1 chain)
- VLDLR (very low density lipoprotein receptor)
- SLC52A2 (solute carrier family 52 member 2)
- NF1 (neurofibromin 1)
- PRKAB1 (protein kinase AMP-activated non-catalytic subunit beta 1)
- ARG1 (arginase 1)
- ABCC8 (ATP binding cassette subfamily C member 8)
- MTHFR (methylenetetrahydrofolate reductase)
- WBP11 (WW domain binding protein 11)
- CGAS (cyclic GMP-AMP synthase)
- CD99L2 (CD99 molecule like 2)
- IL1RN (interleukin 1 receptor antagonist)
- ZC4H2 (zinc finger C4H2-type containing)
- SLC6A3 (solute carrier family 6 member 3)
- TENM1 (teneurin transmembrane protein 1)
- NOS2 (nitric oxide synthase 2)
- BCL6 (BCL6 transcription repressor)
- FMR1 (fragile X messenger ribonucleoprotein 1)
- CAT (catalase)
- CSF3 (colony stimulating factor 3)
- IGF2R (insulin like growth factor 2 receptor)
- SNCA (synuclein alpha)
- AUTS2 (activator of transcription and developmental regulator AUTS2)
- NKX2-1 (NK2 homeobox 1)
- DEL7Q11.23 (Chromosome 7q11.23 deletion syndrome, distal, 1.2Mb)
- ITPR1 (inositol 1,4,5-trisphosphate receptor type 1)
- PQBP1 (polyglutamine binding protein 1)
- KIF13B (kinesin family member 13B)
- TOMM40 (translocase of outer mitochondrial membrane 40)
- EPO (erythropoietin)
- COL4A2 (collagen type IV alpha 2 chain)
- AP4S1 (adaptor related protein complex 4 subunit sigma 1)
- CHRDL1 (chordin like 1)
- TNF (tumor necrosis factor)
- HLA-DQB1 (major histocompatibility complex, class II, DQ beta 1)
- IL10 (interleukin 10)
- KANK1 (KN motif and ankyrin repeat domains 1)
- SLC22A2 (solute carrier family 22 member 2)
- APOE (apolipoprotein E)
- CXCL8 (C-X-C motif chemokine ligand 8)
- FOXD4 (forkhead box D4)
- VIP (vasoactive intestinal peptide)
- SPTBN2 (spectrin beta, non-erythrocytic 2)
- SOS1 (SOS Ras/Rac guanine nucleotide exchange factor 1)
- IL1B (interleukin 1 beta)
- GJB1 (gap junction protein beta 1)
- PDHX (pyruvate dehydrogenase complex component X)
- IL18 (interleukin 18)
- SPP1 (secreted phosphoprotein 1)
- MAPT (microtubule associated protein tau)
- AP4E1 (adaptor related protein complex 4 subunit epsilon 1)
- LEP (leptin)
- FKBP4 (FKBP prolyl isomerase 4)
- DMRT3 (doublesex and mab-3 related transcription factor 3)
- ATAD3A (ATPase family AAA domain containing 3A)
- GAD1 (glutamate decarboxylase 1)
- ADCY5 (adenylate cyclase 5)
- ELP2 (elongator acetyltransferase complex subunit 2)
- KCNJ11 (potassium inwardly rectifying channel subfamily J member 11)
- OLIG1 (oligodendrocyte transcription factor 1)
- KCNC3 (potassium voltage-gated channel subfamily C member 3)
- F5 (coagulation factor V)
